microRNA set: Ovarian cancer
Species: Homo sapiens
Database: miEAA, MNDR precursor

microRNAs (463):
hsa-mir-718, hsa-mir-302d, hsa-mir-181a-1, hsa-mir-454, hsa-mir-337, hsa-mir-523, hsa-mir-509-2, hsa-mir-9-3, hsa-mir-595, hsa-mir-384, hsa-mir-489, hsa-mir-550b-2, hsa-mir-128-2, hsa-mir-941-4, hsa-mir-518b, hsa-mir-3130-2, hsa-mir-216a, hsa-mir-567, hsa-mir-1827, hsa-mir-369, hsa-mir-320a, hsa-mir-29c, hsa-mir-346, hsa-mir-147b, hsa-mir-148a,
hsa-mir-1-2, hsa-mir-432, hsa-mir-521-2, hsa-mir-128-1, hsa-mir-320c-1, hsa-mir-431, hsa-mir-181a-2, hsa-mir-517c, hsa-mir-144, hsa-mir-26a-2, hsa-let-7g, hsa-mir-766, hsa-mir-520b, hsa-mir-222, hsa-mir-659, hsa-mir-297, hsa-mir-219a-2, hsa-mir-548c, hsa-mir-23a, hsa-mir-423, hsa-mir-518a-1, hsa-mir-373, hsa-mir-548a-3, hsa-mir-143, hsa-mir-652,
hsa-mir-1285-2, hsa-mir-320d-2, hsa-mir-125a, hsa-mir-1256, hsa-mir-1469, hsa-mir-301b, hsa-mir-711, hsa-mir-487b, hsa-mir-616, hsa-mir-134, hsa-mir-200b, hsa-mir-212, hsa-mir-520c, hsa-mir-33b, hsa-mir-520g, hsa-mir-518e, hsa-mir-548d-1, hsa-mir-494, hsa-mir-361, hsa-mir-1303, hsa-mir-608, hsa-mir-520f, hsa-mir-135a-1, hsa-mir-518a-2, hsa-mir-371a,
hsa-mir-103a-2, hsa-mir-124-2, hsa-mir-380, hsa-mir-362, hsa-mir-498, hsa-mir-93, hsa-mir-33a, hsa-mir-205, hsa-mir-452, hsa-mir-636, hsa-mir-342, hsa-mir-124-1, hsa-mir-1293, hsa-mir-1302-3, hsa-mir-130b, hsa-mir-103a-1, hsa-mir-210, hsa-mir-374a, hsa-mir-150, hsa-mir-629, hsa-mir-137, hsa-mir-126, hsa-mir-605, hsa-mir-340, hsa-mir-449c,
hsa-mir-449a, hsa-mir-1227, hsa-mir-198, hsa-mir-1302-7, hsa-mir-1234, hsa-mir-24-1, hsa-mir-518c, hsa-mir-200c, hsa-mir-628, hsa-mir-4257, hsa-let-7f-1, hsa-mir-330, hsa-mir-495, hsa-mir-196a-2, hsa-mir-2355, hsa-let-7b, hsa-mir-425, hsa-mir-129-2, hsa-mir-325, hsa-mir-363, hsa-mir-208b, hsa-mir-648, hsa-mir-1909, hsa-mir-3179-3, hsa-mir-593,
hsa-mir-25, hsa-mir-448, hsa-mir-34a, hsa-mir-21, hsa-mir-513a-2, hsa-mir-204, hsa-mir-1266, hsa-mir-450a-2, hsa-mir-30b, hsa-mir-411, hsa-mir-122, hsa-mir-550a-2, hsa-mir-95, hsa-mir-140, hsa-mir-215, hsa-mir-365a, hsa-mir-1245b, hsa-mir-139, hsa-mir-451a, hsa-mir-944, hsa-mir-513b, hsa-mir-577, hsa-mir-135a-2, hsa-mir-570, hsa-mir-514a-1,
hsa-mir-183, hsa-mir-184, hsa-mir-519a-2, hsa-mir-513a-1, hsa-mir-584, hsa-mir-105-1, hsa-mir-16-1, hsa-mir-614, hsa-mir-23b, hsa-mir-520d, hsa-mir-493, hsa-mir-211, hsa-mir-10b, hsa-mir-199b, hsa-mir-197, hsa-mir-15b, hsa-mir-20a, hsa-mir-29b-1, hsa-mir-188, hsa-mir-1302-6, hsa-mir-181b-1, hsa-mir-216b, hsa-mir-671, hsa-mir-30e, hsa-mir-942,
hsa-mir-223, hsa-mir-370, hsa-mir-19b-2, hsa-mir-885, hsa-mir-107, hsa-mir-208a, hsa-mir-125b-1, hsa-mir-96, hsa-mir-199a-1, hsa-mir-302a, hsa-mir-182, hsa-mir-30a, hsa-mir-7-3, hsa-mir-621, hsa-mir-214, hsa-mir-1285-1, hsa-mir-519e, hsa-mir-657, hsa-mir-98, hsa-mir-376a-1, hsa-mir-3196, hsa-mir-224, hsa-mir-372, hsa-mir-203a, hsa-mir-1273c,
hsa-mir-1302-4, hsa-mir-32, hsa-mir-765, hsa-mir-26b, hsa-mir-129-1, hsa-mir-106b, hsa-mir-548a-1, hsa-mir-376b, hsa-mir-658, hsa-mir-526b, hsa-mir-661, hsa-mir-569, hsa-mir-519b, hsa-mir-196b, hsa-mir-382, hsa-mir-16-2, hsa-mir-760, hsa-mir-3940, hsa-mir-525, hsa-mir-663a, hsa-mir-376a-2, hsa-mir-522, hsa-mir-622, hsa-mir-1915, hsa-mir-4306,
hsa-mir-320b-2, hsa-mir-3179-1, hsa-mir-1-1, hsa-mir-650, hsa-mir-92a-1, hsa-mir-206, hsa-mir-675, hsa-mir-105-2, hsa-mir-662, hsa-mir-378h, hsa-mir-148b, hsa-mir-1181, hsa-mir-302b, hsa-mir-3186, hsa-mir-508, hsa-mir-1224, hsa-mir-329-1, hsa-mir-450b, hsa-mir-874, hsa-mir-31, hsa-mir-486-1, hsa-mir-557, hsa-mir-598, hsa-mir-526a-1, hsa-mir-512-1,
hsa-mir-610, hsa-mir-9-1, hsa-mir-1302-1, hsa-mir-378a, hsa-mir-514a-2, hsa-mir-142, hsa-mir-29a, hsa-mir-548d-2, hsa-mir-615, hsa-mir-592, hsa-mir-30d, hsa-mir-503, hsa-mir-185, hsa-mir-323b, hsa-let-7c, hsa-mir-1296, hsa-mir-2110, hsa-mir-9-2, hsa-mir-7-1, hsa-mir-26a-1, hsa-mir-613, hsa-mir-500a, hsa-mir-196a-1, hsa-mir-155, hsa-mir-1302-5,
hsa-mir-590, hsa-mir-328, hsa-mir-302c, hsa-mir-483, hsa-mir-92b, hsa-mir-550b-1, hsa-mir-202, hsa-mir-3151, hsa-mir-635, hsa-mir-499b, hsa-mir-424, hsa-mir-19b-1, hsa-mir-611, hsa-mir-519c, hsa-mir-512-2, hsa-mir-1471, hsa-mir-103b-2, hsa-mir-521-1, hsa-mir-151b, hsa-mir-127, hsa-mir-378c, hsa-mir-377, hsa-mir-491, hsa-mir-367, hsa-mir-1179,
hsa-mir-138-2, hsa-mir-708, hsa-mir-873, hsa-mir-345, hsa-mir-193a, hsa-mir-296, hsa-mir-181d, hsa-mir-378g, hsa-mir-136, hsa-mir-326, hsa-mir-1246, hsa-mir-524, hsa-mir-490, hsa-mir-1245a, hsa-mir-320c-2, hsa-mir-101-1, hsa-mir-488, hsa-mir-1233-2, hsa-mir-100, hsa-mir-1249, hsa-mir-138-1, hsa-mir-429, hsa-mir-507, hsa-mir-27b, hsa-mir-374b,
hsa-mir-133b, hsa-mir-527, hsa-mir-3130-1, hsa-mir-149, hsa-mir-599, hsa-mir-497, hsa-mir-941-3, hsa-mir-18a, hsa-mir-1233-1, hsa-mir-518f, hsa-mir-516b-2, hsa-mir-513c, hsa-mir-548b, hsa-mir-660, hsa-mir-379, hsa-mir-194-1, hsa-mir-634, hsa-mir-758, hsa-mir-520e, hsa-mir-217, hsa-mir-378i, hsa-mir-19a, hsa-mir-320b-1, hsa-mir-509-1, hsa-mir-668,
hsa-mir-544b, hsa-mir-1271, hsa-mir-501, hsa-mir-154, hsa-mir-3148, hsa-mir-642b, hsa-mir-451b, hsa-let-7a-3, hsa-mir-410, hsa-mir-218-1, hsa-mir-151a, hsa-mir-572, hsa-mir-532, hsa-mir-515-2, hsa-mir-34c, hsa-mir-335, hsa-mir-1297, hsa-mir-153-2, hsa-mir-200a, hsa-mir-571, hsa-mir-1228, hsa-mir-34b, hsa-mir-1229, hsa-mir-152, hsa-mir-331,
hsa-mir-10a, hsa-mir-1322, hsa-mir-744, hsa-mir-3179-2, hsa-mir-221, hsa-mir-450a-1, hsa-mir-561, hsa-mir-17, hsa-mir-505, hsa-mir-509-3, hsa-mir-135b, hsa-mir-637, hsa-mir-181b-2, hsa-mir-564, hsa-mir-1182, hsa-mir-22, hsa-mir-103b-1, hsa-mir-219a-1, hsa-mir-299, hsa-mir-1290, hsa-mir-550a-1, hsa-mir-195, hsa-mir-487a, hsa-mir-199a-2, hsa-mir-500b,
hsa-mir-383, hsa-mir-378f, hsa-mir-27a, hsa-mir-24-2, hsa-mir-133a-1, hsa-mir-3064, hsa-mir-133a-2, hsa-mir-181c, hsa-mir-145, hsa-mir-190b, hsa-mir-933, hsa-mir-2861, hsa-mir-551a, hsa-mir-381, hsa-mir-18b, hsa-mir-365b, hsa-mir-630, hsa-mir-1302-2, hsa-mir-106a, hsa-mir-186, hsa-mir-548a-2, hsa-mir-15a, hsa-mir-550a-3, hsa-mir-602, hsa-mir-99a,
hsa-mir-1301, hsa-mir-624, hsa-mir-141, hsa-mir-510, hsa-mir-517a, hsa-mir-514a-3, hsa-mir-124-3, hsa-mir-941-1, hsa-mir-324, hsa-mir-767, hsa-mir-339, hsa-mir-301a, hsa-let-7i, hsa-mir-552, hsa-mir-7-2, hsa-mir-519a-1, hsa-mir-422a, hsa-mir-146b, hsa-mir-378d-1, hsa-mir-632, hsa-mir-28, hsa-let-7d, hsa-mir-338, hsa-mir-320d-1, hsa-mir-455,
hsa-mir-601, hsa-mir-298, hsa-mir-329-2, hsa-mir-5703, hsa-mir-526a-2, hsa-mir-1302-8, hsa-mir-520a, hsa-mir-218-2, hsa-mir-504, hsa-mir-376c, hsa-mir-574, hsa-mir-539, hsa-mir-378d-2
